# PMC7075969-42003 2020 833 MOESM8 ESM.xlsx-Up-regulated Signature Probes-Unnamed 4

Organism: Homo sapiens
Source: Enrichr library Rummagene signatures
Set type: gene sets mined from supplementary tables of open-access papers
Resource: https://rummagene.com/

Labelled up (257):
NUP210, QSER1, MTR, HNRNPM, ZNF208, MDH2, ZNF473, RPIA, PHB1, PDS5B, MAPK9, NOLC1, PLK2, RBM5, HEXIM1, MRPS12, RFC1, NUP160, PLPP3, NOL7, ORC1, TSFM, FDX1, BAIAP2, NARS2,
MRM3, ERLIN1, TMPO, CDC6, SUGP2, EFNB2, FAM111A, NCAPG, MTG1, HNRNPA1L3, BARD1, H3-3A, FEN1, LYPD1, MCM10, TGIF2, RBM12, PDS5A, PIGN, PUM3, PMPCA, ORC5, NCAPH, SRSF1, TMEM177,
FAM216A, NBN, GMNN, HMCES, WDR46, GGA2, INTS9, UBTF, LARP4B, KIF22, TUBGCP5, L2HGDH, TFAM, CBX5, SIKE1, HK2, MAN2A2, BCL11A, MPRIP, IGF2BP3, GUCY1B1, SUPT20H, NEK2, MAT2A, KCTD12,
MCM3, RRP15, NXT2, XRCC2, NCBP1, MYLIP, MCM4, PSMD12, SMARCA4, NAA15, ALDH18A1, RUVBL1, PTGER4, MCAM, GUF1, SRSF7, TBL1Y, TACC3, NOP2, SLC25A13, TBL1X, OGDH, GINS2, DDX31, HNRNPDL,
ILF3, TSR1, CHAF1B, IPO9, BIRC5, NHLRC2, PARN, NAT10, CCNA2, DDX19A, HNRNPA1L2, GLE1, DSCC1, TAF6L, POLE2, SKP2, TUBB3, TXNRD2, MCM5, SRSF2, PCLAF, DLG5, BUB3, ZC3H7B, RAD51C,
IVD, KHSRP, DSN1, LETM1, SNRNP40, ANGEL1, DBR1, TRMU, CCDC86, MTMR2, NASP, UPF1, MKS1, ZNF99, KIF20A, FASTKD1, PCF11, HELLS, UNG, CLCN4, CDC7, OTULINL, CIRBP, H1-3, EXOSC2,
HCFC1, HADH, ZNF91, BRIP1, WAPL, PRP4K, RBM14, OSBPL3, NNT, COL13A1, RRS1, RBM14-RBM4, ELAC2, ARHGAP11A, TIMM23B, SLF2, STYK1, LRP5, GATA3, NDE1, SLC19A1, CWF19L1, IVNS1ABP, HNRNPA3, GTF3C1,
TUBA4A, AGMAT, TCOF1, CHST2, FHOD1, UBE2NL, DTL, HAS2, PWP2, DNA2, SIRT3, TRIM9, DUS2, NOL9, LUZP1, SRSF10, NFS1, PDSS1, EXO1, HNRNPL, RBM4, CHAF1A, PIK3C2B, CDCA3, METTL13,
QRSL1, MOB1A, ZBED4, EIF3B, RAB27A, MKI67, ANAPC5, ZNF787, H3-5, WNT5A, E2F8, ZNF107, DNAJA3, GGA1, ZNF764, PRR3, SHQ1, USF2, HACL2, PNN, GPR87, UBE2N, HNRNPA1, B3GALNT1, ALKBH4,
TACC1, MYBL1, ENDOG, ALDH1B1, TIMM23, VPS37A, IGFBP5, NFYA, SMG5, POLQ, PDLIM4, SLC25A17, TARS2, ZNF45, CUL3, DLG3, ZNF729, ADGRG6, MAP2K6, CCNE2, NEK9, ELK4, MCM2, SUB1, NETO2,
FAN1, FGFR1, ZNF408, AMBRA1, KCNAB1, MSH6, POLR1G

Study: PMC7075969
